GO term: fatty-acyl-CoA binding
Species: Escherichia coli K-12
Database: Gene Ontology annotations
Description: Binding to a fatty-acyl-CoA, any derivative of coenzyme A in which the sulfhydryl group is in thiolester linkage with a fatty acyl group.
Identifier: GO:0000062
Synonyms: fatty-acyl-coenzyme A binding
Parent terms: is a acyl-CoA binding; is a fatty acid derivative binding
Aspect: molecular function
Evidence codes: IEA electronic annotation

Genes annotated directly (1):
- fadR (DNA-binding transcriptional dual regulator FadR): enables, IEA
